Metoclopramide
Homo sapiens, Harmonizome dataset CTD Gene-Chemical Interactions

A member of the class of benzamides resulting from the formal condensation of 4-amino-5-chloro-2-methoxybenzoic acid with the primary amino group of N,N-diethylethane-1,2-diamine. (Chemical Entities of Biological Interest Ontology, CHEBI_107736)

Link: http://ctdbase.org/detail.go?type=chem&acc=D008787
Set type: chemical
Association: gene-chemical associations by manual literature curation
Measurement: association by literature curation

Genes (18):
- ACHE (acetylcholinesterase (Yt blood group))
- AMY1A (amylase alpha 1A)
- AR (androgen receptor)
- AVP (arginine vasopressin)
- BCHE (butyrylcholinesterase)
- CHRM3 (cholinergic receptor muscarinic 3)
- CYP2D6 (cytochrome P450 family 2 subfamily D member 6 (gene/pseudogene))
- DRD2 (dopamine receptor D2)
- ESR1 (estrogen receptor 1)
- GCG (glucagon)
- GIP (gastric inhibitory polypeptide)
- HTR3A (5-hydroxytryptamine receptor 3A)
- INS (insulin)
- KCNH2 (potassium voltage-gated channel subfamily H member 2)
- LHB (luteinizing hormone subunit beta)
- MPO (myeloperoxidase)
- PRL (prolactin)
- SLC22A2 (solute carrier family 22 member 2)
